Organism: Homo sapiens
Source: Enrichr library ARCHS4 TFs Coexp
Set type: genes whose expression correlates most with the named gene across public RNA-seq samples
Resource: http://amp.pharm.mssm.edu/archs4

Genes (299):
GUCY1B1, SLC9A2, GAA, DDR1, ARHGAP35, GLS, DOCK1, PTPN23, CHGA, RBM47, EBF4, KANSL1L, TSPAN9, HMGXB3, RTKN, PRR4, ATP1B1, RAG2, DMRT3, PRH2, SLC25A23, SLC38A2, POLHP1, CD1E, SFTPD,
CHORDC1, PACS1, UNC119B, RP11-47I22.4, RP3-525L6.2, TNK1, PRB4, FOXL2, RORC, KCNIP3, GAREM2, SPTBN1, MAPK13, ENDOD1, ZFAT, GPR32, CGN, ETS2, RARRES2, FMN2, C6orf89, ZNF664, SLC4A2, LGI2, SLC7A8,
ATN1, PVALB, ARHGEF34P, IPMK, EFCAB12, C2CD2, RCAN1, ABCA3, SIX2, CST5, DPP4, ILDR1, TEP1, GIGYF2, PAX9, GCM2, CYP7B1, TRPM7, TLE5, PCDHAC1, ARHGEF12, EPHA7, TJP2, SLC9A1, RP11-574M7.2,
LYNX1, ENPEP, HOOK2, ROS1, LRP10, SLC36A1, ATP8A1, ATP6AP2, RAPGEF5, DLG5, CLIC6, CASR, AFAP1L2, NEO1, BHLHE22, LRRC61, CITED2, INPP5J, SGPP2, EZR, CDH1, KCNQ1, STATH, ATP11A, ACSS3,
KIF1C, ANO1, FAM169BP, NUCB1, FBXO10, CXCL16, SLC12A4, SCGB3A1, ADAM23, CD9, PPFIBP2, RAB5B, ACTN4, AC060834.2, KCNJ16, LUZP2, CD59, PDGFRA, CD1A, CHD3, B4GALNT3, LAMB2, CMTM4, TBC1D1, ABCG1,
KL, ATP13A4, ARFGEF2, RP11-536C10.3, ERMP1, LRP2, OSGIN2, FUCA2, TLE2, TMEM245, MLLT6, CRB3, TAS2R3, ENTREP2, CDC50B, PDLIM1, SYT12, YPEL2, TINF2, LMTK2, RAG1, SPINT1, SGK1, PITPNM2, GREM2,
LGMN, FLNB, MICALL1, RP11-447H19.3, MLLT1, RAB11FIP5, SLC12A2, H1-0, RNF187, RXRA, PHF2P2, RASGRF2, RAI1, SOWAHB, CISD1, SPR, DCTN1, DSG2, DMRT2, ACVR1B, TANC2, NUCB2, OR8B5P, BSPRY, NRG2,
SPOCK3, TBCEL, SEMA3G, CACNG5, ITGAV, CAPG, SLC7A2, PYGO1, HCAR1, MYO5B, ITGA2, C16orf89, PPP1R26, ACSL3, CCR9, MAFB, SLC9D1, ZCCHC14, KIF13B, TMEM127, PLAT, NPM2, FOXN1, SPATA46, ABCC9,
PRH1, SIX1, CLDN4, MELTF, PRB2, CHIA, PTPN3, HTN3, NPC1, EPGN, SPATA17, EPB41L3, CCDC86, SLC34A2, OTUD1, SMR3B, POU2F3, RAB19, VSTM4, LCN1, RGL3, CD109, CDSN, SHC2, FOXL2NB,
EIF2AK1, NFIC, RP11-434D2.9, DNAH11, KREMEN1, RAB17, SYK, CLIP1, CBX7, GATA3, RET, RALB, MYO5A, MFSD6, CD4, ZBTB45P2, RP11-1J11.1, PRB3, NUMA1, TEF, DHRS7, AC079753.4, OTUD7B, PCDHAC2, PRSS16,
HTN1, SREBF2, GPAA1P2, CYB561, CAPN2, FAM120C, INPP1, PPM1L, NCKIPSD, GCNT1, PLA1A, CD151, MEGF9, CUX1, NPFFR2, SLC17A5, ZBTB22, RP11-586E1.1, PCDH15, MYO1D, CHRNA4, CSRP1, ZC3H7B, MTARC2, FAM107B,
KCNJ5, ZBTB4, MXRA7, SLIT3, ABTB3, PDE4A, ZBED10P, NR4A3, SCUBE2, SCPEP1, ST14, MTR, TNFRSF21, ATP9A, EPN3, ANXA7, SIX4, PALM3, LARP1, CA6, GAL, PRRC2B, KLHL36, RNF217

Gene list: PAX1 human tf ARCHS4 coexpression
